# Megalencephalic Leukoencephalopathy with Subcortical Cysts 3

Organism: Rattus norvegicus
Source: Rat Genome Database disease ontology annotations
Evidence codes: ISO sequence orthology

A neurodegenerative disorder characterized by increased head circumference in infancy followed by progressive motor and cognitive decline in early childhood. Caused by heterozygous mutation in the GPRC5B gene on chromosome 16p12.

Genes annotated directly (1):
- Gprc5b (G protein-coupled receptor, class C, group 5, member B): ISO from OMIM; ISO from ClinVar PMID:25741868

Identifier: DOID:9001940
Synonyms: MLC3
Parent terms: is a megalencephalic leukoencephalopathy with subcortical cysts
